MAP3K9 (mitogen-activated protein kinase kinase kinase 9)
Homo sapiens, KEA3, prePPI library

Content: binding partners predicted by PrePPI

Interacting proteins (686):
ABI1 ABI3 ABL1 ABL2 ACR ACVR1B ACVR2A ADNP ADRA2C ADRB2 AHI1 AIDA AKT1 AKT2 ALK ALPK3 AMHR2 AMPH AP2A1 AP2A2 APC APC2 APOA1 APOA5 APP
AR ARAF ARHGAP27 ARHGAP32 ARHGAP4 ARHGEF16 ARHGEF18 ARHGEF19 ARHGEF26 ARHGEF37 ARHGEF38 ARHGEF4 ARHGEF5 ARHGEF6 ARHGEF7 ARHGEF9 ARRB2 ASAP1 ASAP2 ATM AURKA AXIN1 BACE2 BAIAP2 BAIAP2L2
BCAR1 BCL9 BCL9L BCR BIRC7 BLK BMP10 BMPR1A BMPR1B BMPR2 BMX BRAF BRCA1 BSN BTK BUB1B C11orf42 C6 CACNB3 CAD CAMK1 CAMK1D CAMK1G CAMK2A CAMK2B
CAMK2G CAMK4 CAMKK1 CAMKK2 CARD10 CARD14 CASP10 CASP3 CASP8 CBL CBLB CBLC CC2D1A CCNA2 CCNB1 CCND1 CCND2 CCND3 CCNF CCNG1 CCNK CCNO CD2AP CD6 CD81
CD8A CD8B CDC25A CDC42BPG CDC42EP5 CDK1 CDK12 CDK13 CDK18 CDK2 CDK5 CDK5R1 CDK5R2 CDK6 CDK7 CDK9 CDKL5 CDKN1A CDKN2A CFLAR CHEK1 CHUK CIDEB CLIP2 CLK3
CLK4 CMA1 CNKSR3 COBL CRK CRKL CSK CSNK1D CSNK1E CSNK1G2 CSNK2A1 CTNNB1 CTRB1 CTRB2 CTRC CTRL CTSG CTTN DAG1 DAPK1 DAPK2 DAPK3 DAXX DBNL DCC
DDR1 DGKK DGKQ DGKZ DISP3 DLGAP1 DLGAP2 DLGAP4 DNMBP DNMT1 DNMT3B DOCK3 DOCK5 DRD2 DRD4 DUSP10 DUSP9 DVL1 DVL2 DVL3 DYRK1A DYRK1B ECT2 EDA2R EDN1
EFS EGF EGFR EIF2AK1 EIF2AK2 EIF2AK3 ELANE ENG EP300 EPB41L5 EPHA1 EPHA10 EPHA2 EPHA4 EPHA8 EPHB1 EPHB2 EPHB3 EPS8L1 EPS8L2 ERBB2 ERBB3 ERBB4 ERCC6 ERN1
ERRFI1 ESR1 EYA3 F10 F12 F2 F7 FASLG FCER1A FCHSD1 FEM1A FER FES FGD2 FGD4 FGF12 FGF14 FGFR1 FGFR2 FGFR3 FGFR4 FGR FLT1 FLT3 FNBP1L
FOXM1 FOXO1 FRK FRMD1 FRS2 FUT8 FYB2 FYN GAB1 GAB2 GAB4 GAREM1 GEMIN7 GNG3 GPS2 GRAP GRAP2 GRAPL GRB10 GRB2 GRIN2B GRK1 GRK2 GRK5 GRM1
GRM4 GSK3A GSK3B GUCY2D GUCY2F GZMA GZMH GZMM HACD3 HCK HCLS1 HDAC3 HDAC4 HDGFL1 HERC2 HERPUD1 HGF HIPK2 HIPK3 HOMER1 HRAS HRG HSP90AA1 HSP90AB1 IBTK
IFNLR1 IGF1 IGF1R IKBKB IKBKE IKBKG IL11 IL1B IL20RB IL22RA2 IL31RA IL6ST ILK INPP5J INPPL1 INSR INSRR IQUB IRAK1 IRAK3 IRS1 IRS2 ITCH ITK ITSN1
ITSN2 JAK1 JAK2 JAK3 JUN KALRN KDM6B KIN KISS1R KIT KLK10 KLK13 KLK3 KLK4 KLK5 KLK6 KLK7 KLK8 KLKB1 KNG1 KRAS KSR1 KSR2 LALBA LATS1
LATS2 LCK LIMK1 LMTK1 LMTK2 LMTK3 LPAR2 LPAR3 LRRK2 LSM11 LSM14B LYN LYZL1 MADD MAP2K1 MAP2K2 MAP2K3 MAP2K4 MAP2K5 MAP2K6 MAP2K7 MAP3K1 MAP3K10 MAP3K11 MAP3K12
MAP3K13 MAP3K14 MAP3K2 MAP3K20 MAP3K21 MAP3K3 MAP3K4 MAP3K5 MAP3K6 MAP3K7 MAP3K8 MAP3K9 MAP4K1 MAP4K2 MAP4K3 MAP4K5 MAPK1 MAPK10 MAPK11 MAPK14 MAPK15 MAPK3 MAPK7 MAPK8 MAPK8IP1
MAPK8IP2 MAPK8IP3 MAPK9 MAPKAPK2 MAPKAPK5 MAPKBP1 MARK2 MARK3 MARK4 MASP1 MASP2 MAST3 MASTL MATK MCF2L MDFI MDFIC MDM2 MECOM MEN1 MEX3B MIA MIA3 MIDN MINK1
MLLT1 MNMIP1 MOG MPP7 MRE11 MSN MTOR MUL1 MYLIP MYLK2 MYO3A MYO7B MYOD1 NBN NCF1 NCF4 NCK1 NCK2 NCKIPSD NCOR1 NEBL NEK2 NEK6 NF2 NFKBID
NGEF NHSL1 NHSL3 NLK NOXO1 NPHS1 NPTN NRBP1 NRG1 NTRK1 NTRK2 NTRK3 NUB1 NYAP1 OBSCN ODAD2 OTOR PACSIN1 PAK1 PAK2 PAK4 PAK6 PALS1 PARD3 PDE5A
PDE6G PDE6H PDGFB PDGFRA PDGFRB PDPK1 PEBP1 PHF1 PHF20L1 PHKG2 PHLDA3 PIK3CB PIM1 PKIA PKMYT1 PKN1 PLA2G1B PLCG1 PLCG2 PLEKHA1 PLEKHA7 PLEKHG3 PLEKHG5 PLEKHG6 PLG
PLK1 PLK2 PLK5 PML POMK PPP1R13L PPP2CA PRKAA1 PRKACA PRKACB PRKACG PRKAR1A PRKAR1B PRKAR2A PRKCA PRKCB PRKCD PRKCE PRKCG PRKCI PRKCQ PRKCZ PRKD1 PRKN PROC
PROK1 PROZ PRR12 PRSS3 PRSS3P2 PRSS8 PSEN1 PSEN2 PSMD4 PSME1 PTK2 PTK2B PTK6 PTK7 PTPN1 PTPN11 PTPN22 PTPN23 PTPRN PWWP2B PXN RAD23B RAD50 RAF1 RAPGEF1
RAPH1 RASA1 RASSF1 RB1 RB1CC1 RBL1 RBL2 RBPMS RELA REN RET RGL3 RIMBP2 RIMBP3 RIMBP3B RIPK1 RIPK2 RNF31 ROR2 ROS1 RPS6KA1 RTEL1 RTN4 RUSC1 RYK
S1PR2 SAMSN1 SEMA4C SFN SFPQ SGK2 SGSM3 SH2B2 SH2D1A SH2D3A SH2D3C SH2D5 SH2D6 SH3D19 SH3GLB2 SH3KBP1 SH3PXD2A SH3PXD2B SH3RF1 SH3RF2 SH3RF3 SH3TC1 SH3TC2 SH3YL1 SHANK2
SHC1 SHROOM3 SIK3 SIRT1 SKAP1 SLA SLA2 SLX4 SMAD3 SMAD6 SMG5 SMURF1 SNX18 SOCS1 SOCS3 SORBS1 SORBS2 SORBS3 SOS1 SOX2 SPACA3 SPATA13 SPRED2 SPRED3 SPTAN1
SQSTM1 SRC SRCIN1 SRMS SRPK2 STAC STAC2 STAC3 STAP2 STAT1 STAT3 STAT5B STK11 STK25 STK38 STK4 STRADB STUB1 SUMO1 SUMO2 SYK TAF1 TAOK2 TAOK3 TBK1
TEC TEK TERF1 TERF2 TFAP4 TFG TGFA TGFBR1 TLR6 TLR9 TMPRSS6 TNF TNFRSF11A TNFSF11 TNIK TNK1 TNK2 TP53 TP73 TRAF1 TRAF2 TRAF4 TRAF5 TRAF6 TRIB1
TRIB3 TRIM28 TRIO TRIP10 TRPM7 TSC2 TTBK1 TTBK2 TTLL11 UBC UBD UBE2D2 UBE2D3 UBFD1 UBL4B UBQLN1 UBTD1 UHMK1 ULK1 VAV2 VAV3 VRK1 VRK2 VRK3 WNK2
XYLT1 YES1 YWHAB YWHAE YWHAG YWHAH YWHAQ YWHAZ ZAP70 ZEB2 ZER1
